Organism: Xenopus tropicalis
Source: Xenbase phenotype annotations

Genes whose perturbation gives this phenotype (2):
- rb1 (retinoblastoma 1): CRISPR PMID:27739525
- rbl1 (retinoblastoma-like 1): CRISPR PMID:27739525

Phenotype: abnormally localised lens
An abnormally localised lens.
Identifier: XPO:0126820
Synonyms: abnormal position of lens
